CLIC2 (Homo sapiens): relations recorded in curated interaction databases

CLIC2 interacts with C15orf40 (BioGRID) [PMID 33961781]; CDO1 (BioGRID) [PMID 35831314]; CLIC4 (IntAct/BioGRID) [PMID 26186194, 28514442, 33961781]; CLIC5 (IntAct/BioGRID) [PMID 26186194, 28514442, 33961781]; FN1 (IntAct/BioGRID) [PMID 19738201]; KIF14 (BioGRID) [PMID 31586073]; LHPP (BioGRID) [PMID 33961781]; LYRM2 (BioGRID) [PMID 35831314]; NEDD4 (BioGRID) [PMID 19953087]; NEDD4L (BioGRID) [PMID 19953087]; NUF2 (BioGRID) [PMID 35831314]; RPL35 (BioGRID) [PMID 33961781]; RPP14 (BioGRID) [PMID 33961781]; SAP30 (BioGRID) [PMID 33961781]; SBDS (BioGRID) [PMID 33961781]; TPRN (IntAct/BioGRID) [PMID 32296183, 33961781]; TRAPPC2 (BioGRID/HPRD) [PMID 12681486]; TRAPPC2B (BioGRID/HPRD) [PMID 12681486]; TXNDC17 (BioGRID) [PMID 33961781]; UBL7 (BioGRID) [PMID 35831314].